Cell type: Endocrine cell, Pancreas, Pancreatic Ductal Adenocarcinoma
Species: Homo sapiens
Database: CellMarker 2.0
Cell Ontology: CL:0000163
Papers: Single-cell RNA-seq highlights intra-tumoral heterogeneity and malignant progression in pancreatic ductal adenocarcinoma. Cell research 2019 (PMID 31273297)
Tissue: Pancreas
Condition: Pancreatic Ductal Adenocarcinoma

Marker genes (4):
- CHGB (chromogranin B): experiment (PMID 31273297)
- INS (insulin): experiment (PMID 31273297)
- CHGA (chromogranin A): experiment (PMID 31273297)
- IAPP (islet amyloid polypeptide): experiment (PMID 31273297)
